mitochondrial tRNA pseudouridine synthesis
Homo sapiens, Gene Ontology annotations

The intramolecular conversion of uridine to pseudouridine in a mitochondrial tRNA molecule.

Identifier: GO:0070902
Parent terms: is a tRNA pseudouridine synthesis; is a mitochondrial tRNA modification
Aspect: biological process
Evidence codes: IMP mutant phenotype; TAS traceable author statement

Genes annotated directly (3):
- PUS1 (pseudouridine synthase 1): involved in, TAS
- RPUSD4 (RNA pseudouridine synthase D4): involved in, IMP PMID:28082677
- TRUB2 (TruB pseudouridine synthase family member 2): involved in, IMP PMID:33023933
